PMC9520493-mmc1.docx-11-TBX1 TBX1
Homo sapiens, Enrichr library Rummagene transcription factors

Study: PMC9520493
Set type: gene sets mined from supplementary tables of open-access papers
Resource: https://rummagene.com/

Genes (15):
- AXIN1 (axin 1)
- GDF6 (growth differentiation factor 6)
- GLI3 (GLI family zinc finger 3)
- PCSK5 (proprotein convertase subtilisin/kexin type 5)
- PTEN (phosphatase and tensin homolog)
- RPS24 (ribosomal protein S24)
- TBX3 (T-box transcription factor 3)
- TFAP2A (transcription factor AP-2 alpha)
- TP63 (tumor protein p63)
- TRPS1 (transcriptional repressor GATA binding 1)
- TSC1 (TSC complex subunit 1)
- TSC2 (TSC complex subunit 2)
- TWIST2 (twist family bHLH transcription factor 2)
- VANGL1 (VANGL planar cell polarity protein 1)
- WNT5A (Wnt family member 5A)
